Phenotype: abnormal testis development
Species: Mus musculus
Database: Mouse Genome Informatics, Mammalian Phenotype annotations of single-gene genotypes
Description: abnormal morphogenesis of the male reproductive gland containing the germ cells
Identifier: MP:0003830
Parent terms: is a abnormal testis morphology; is a abnormal reproductive system development
Child terms with annotated genes: abnormal Sertoli cell development (10); abnormal testis cord formation (14); abnormal Sertoli cell proliferation (3)

Genes whose perturbation gives this phenotype (19):
- Kif18a (kinesin family member 18A): Kif18a<tm1Zgwg>/Kif18a<tm1Zgwg> PMID:20981276
- Acvr2a (activin receptor IIA): Acvr2a<tm1Hsch>/Acvr2a<tm1Hsch> PMID:10452853
- Cdkn1c (cyclin dependent kinase inhibitor 1C): Cdkn1c<tm1Kat>/Cdkn1c<tm1Kat> PMID:10731669
- Atm (ataxia telangiectasia mutated): Atm<tm1Mfl>/Atm<tm1Mfl> PMID:11389091
- Smpd3 (sphingomyelin phosphodiesterase 3, neutral): Smpd3<tm1Wst>/Smpd3<tm1Wst> PMID:15764706
- Gadd45g (growth arrest and DNA-damage-inducible 45 gamma): Gadd45g<tm1Mhol>/Gadd45g<tm1Mhol> PMID:23102581; Gadd45g<tm1Jni>/Gadd45g<tm1Jni> PMID:23102580
- Greb1l (growth regulation by estrogen in breast cancer-like): Greb1l<em1Cjea>/Greb1l<em1Cjea> PMID:29100091
- Cep63 (centrosomal protein 63): Cep63<Gt(EUCE0251h11)Hmgu>/Cep63<Gt(EUCE0251h11)Hmgu> PMID:26158450
- Map3k4 (mitogen-activated protein kinase kinase kinase 4): Map3k4<byg>/Map3k4<byg> PMID:19753101
- Slc14a1 (solute carrier family 14 (urea transporter), member 1): Slc14a1<tm1Ask>/Slc14a1<tm1Ask> PMID:17475664
- Fshr (follicle stimulating hormone receptor): Fshr<tm1Saco>/Fshr<tm1Saco> PMID:11466221
- Dmrt1 (doublesex and mab-3 related transcription factor 1): Dmrt1<tm1.1Zark>/Dmrt1<tm1.1Zark> PMID:11040213
- Nr5a1 (nuclear receptor subfamily 5, group A, member 1): Nr5a1<tm1.1Hain>/Nr5a1<tm1.1Hain> PMID:21820362
- Hhat (hedgehog acyltransferase): Hhat<Tg(TFAP2A-cre)1Will>/Hhat<Tg(TFAP2A-cre)1Will> PMID:24784881
- Dmrtc2 (doublesex and mab-3 related transcription factor like family C2): Dmrtc2<tm1.2Zark>/Dmrtc2<tm1.2Zark> PMID:17447844
- Clcn2 (chloride channel, voltage-sensitive 2): Clcn2<tm1Tjj>/Clcn2<tm1Tjj> PMID:11250895
- Nedd4 (neural precursor cell expressed, developmentally down-regulated 4): Nedd4<Gt(XA209)Byg>/Nedd4<Gt(XA209)Byg> PMID:35075134
- Sgta (small glutamine-rich tetratricopeptide repeat (TPR)-containing, alpha): Sgta<tm1.1Drmcr>/Sgta<tm1.1Drmcr> PMID:27358191
- Lrp2 (low density lipoprotein receptor-related protein 2): Lrp2<tm1Her>/Lrp2<tm1Her> PMID:16143106

Further genes annotated to more specific terms (17):
Adgrg1, Akap9, Dhh, Fbxo38, Fgf9, Foxc1, Inha, Kiss1, Lgals3, m6Anu, m7Anu, Nr0b1, Plekha1, Sgpl1, Sirt1, Smad1, Tcf21
